dopamine adaptation variant
Caenorhabditis elegans, WormBase phenotype annotations

Animals show variations in their decreased responsiveness after prolonged or repeated exposure to dopamine compared to that in control.

Identifier: WBPhenotype:0000556
Parent terms: is a drug adaptation variant
Child terms with annotated genes: dopamine adaptation defective (1)

Genes whose perturbation gives this phenotype (4):
- glit-1 (Neuroligin-like protein glit-1): (allele) WBPaper00053621
- tsp-17 (Tetraspanin-17): (allele) WBPaper00053621
- unc-2 (Voltage-dependent calcium channel type A subunit alpha-1): (allele) WB:WBVar00089208; (allele) WB:WBVar00142938
- eat-4 (Major facilitator superfamily (MFS) profile domain-containing protein;putative vesicular glutamate transporter eat-4): (allele) WBPaper00006375

Further genes annotated to more specific terms (1):
unc-36
